# cytochrome c biosynthetic process

Organism: Arabidopsis thaliana
Source: Gene Ontology annotations
Aspect: biological process
Evidence codes: IBA biological aspect of ancestor

The chemical reactions and pathways resulting in the formation of cytochrome c.

Genes annotated directly: involved in, IBA (8):
ABCI1, ABCI4, ABCI5, AT2G07773, AtMg00910, ccb206, ccsA, G1

Identifier: GO:1903607
Synonyms: cytochrome c anabolism; cytochrome c biosynthesis; cytochrome c formation; cytochrome c synthesis
Parent terms: is a cytochrome biosynthetic process; is a cytochrome c metabolic process
